Organism: Homo sapiens
Source: Harmonizome dataset Pathway Commons Protein-Protein Interactions
Set type: interacting protein
Association: protein-protein associations from low-throughput or high-throughput protein-protein interaction data
Measurement: association by data aggregation

Genes (1260):
AASDHPPT, ABCB10, ABCB6, ABCB7, ABCC5, ABCE1, ABCG1, ABT1, ACAD8, ACLY, ACOT8, ACOX3, ACP2, ACSL5, ACTA1, ACTL6A, ACTR3, ACYP1, ADAM22, ADAMTS6, ADAR, AFF1, AGL, AGPS, AICDA,
AIFM1, AIM2, AIMP1, AIMP2, AIP, AK3, AKAP1, AKAP10, AKAP8L, AKAP9, ALDOC, ALG5, ALKBH1, AMD1, AMMECR1, ANAPC10, ANP32A, AP1G2, AP2B1, AP4B1, AP4E1, AP4M1, AP4S1, APBB1IP, APBB3,
APC, APPL1, AR, ARC, ARF1, ARHGDIB, ARHGEF7, ARID4A, ARID4B, ARL1, ARL5A, ARL6IP5, ARPC4, ARPP19, ASAH1, ASB1, ASF1A, ASF1B, ASH2L, ATF4, ATF5, ATF6, ATF6B, ATG12, ATG5,
ATM, ATP5F1A, ATP5F1B, ATP5F1E, ATP5MC2, ATP5MC3, ATP6V1D, AUP1, AURKB, AZIN1, B2M, BACC1, BAG4, BAX, BCKDHB, BCL11B, BICD1, BIRC6, BLK, BLNK, BLOC1S6, BNIP1, BPGM, BPTF, BRCA1,
BRCA2, BRD2, BRMS1, BST2, BTBD1, BTD, BTF3, BTK, BTN3A2, BUB3, BUD23, C9orf43, C9orf78, CA9, CACNB1, CACYBP, CAD, CALM1, CALR, CALU, CAPZA1, CAPZA2, CASP8AP2, CAT, CBX5,
CCDC6, CCL4, CCNA2, CCNC, CCND1, CCNG2, CCNT1, CCNT2, CCT6B, CCT7, CCT8, CD164, CD2AP, CD55, CD6, CD72, CD74, CD79B, CD80, CD86, CDC16, CDC23, CDC25A, CDC25B, CDC42BPA,
CDC5L, CDC6, CDC7, CDH1, CDK16, CDK19, CDK2, CDK5RAP1, CDK8, CDK9, CDKL3, CDKN1B, CEBPZ, CENPA, CEPT1, CFL1, CHD1, CHD1L, CHD2, CHD8, CHEK1, CHERP, CHM, CKLF, CKS2,
CLCN3, CLIP4, CLN3, CLNS1A, CNDP2, CNGB1, CNOT4, CNOT8, CNOT9, CNPY2, COG5, COIL, COL4A5, COPA, COPS2, COPS3, COPS5, COPS6, COX4I1, COX6A1, COX7A2L, COX7C, CPSF4, CR2, CRADD,
CRBN, CREB1, CREBL2, CREBZF, CREG1, CRHBP, CRIPT, CRKL, CROT, CSDE1, CSE1L, CSNK2A1, CSNK2B, CSRP1, CSTF2, CTCF, CTDP1, CTSC, CUL2, CUL5, CUTA, CWC27, CXXC1, CYB561D2, CYB5B,
CYBA, CYP51A1, CYTH2, CYTIP, DAP3, DARS1, DAXX, DBF4, DBI, DBT, DCAF8, DCP1A, DCTN3, DCTN4, DDB1, DDX1, DDX10, DDX17, DDX24, DDX3X, DDX47, DDX5, DDX54, DDX56, DEGS1,
DHFR, DIABLO, DMAC2L, DMAP1, DMTF1, DNAJA1, DNAJB5, DNAJB9, DNAJC3, DNTTIP2, DOCK9, DPAGT1, DPF3, DPM1, DPP3, DR1, DRG1, DUS4L, DUSP11, DYNC1LI1, DYSF, E2F3, E2F6, EAF1, EAF2,
EBP, ECH1, EDF1, EEA1, EEF1E1, EFTUD2, EIF1B, EIF2S1, EIF2S2, EIF2S3, EIF3A, EIF3D, EIF3E, EIF3K, EIF4E2, EIF4EBP2, EIF4ENIF1, EIF4G2, ELL, ELL2, ELL3, ELOA, ELP1, EMC7, EMC8,
ENO2, ENOPH1, ENSA, EPC1, EPM2A, ERCC4, ERCC5, ERCC6, ERLIN1, ERO1A, ERO1B, ETAA1, ETF1, ETFA, EWSR1, EXO1, EXOC5, EXOSC1, EXOSC3, EXOSC5, FAM53C, FANCF, FARSA, FAU, FBL,
FBXO24, FBXO5, FBXW2, FDFT1, FDX1, FEM1B, FEN1, FERRY3, FIG4, FIGNL1, FKBP11, FKBP2, FNTB, FOS, FPGS, FRY, FXR1, FXR2, FXYD7, FYCO1, GABPA, GADD45A, GADD45B, GAK, GALC,
GALT, GAN, GARS1, GCFC2, GCLC, GDAP1, GDE1, GEMIN2, GEMIN4, GFI1B, GGA1, GGH, GINS1, GIPR, GLA, GLS, GLT8D1, GLUL, GM2A, GMDS, GMPPB, GNB1L, GNB3, GNL3, GNPAT,
GNS, GOLGA1, GOPC, GOSR2, GPN3, GPR132, GPSM3, GRAP, GRHPR, GRK4, GSPT1, GSS, GSTK1, GSTO1, GTF2A1, GTF2A2, GTF2B, GTF2E1, GTF2E2, GTF2F1, GTF2F2, GTF2H1, GTF2H4, GTF3C4, GTF3C5,
GYS1, H2AC13, H2AC14, H2AC20, H2AC6, H2AX, H2AZ1, H2BC11, H2BC14, H2BC15, H2BC17, H2BC21, H2BC7, H2BC9, H3-4, H3C2, H4C6, HACL1, HADHB, HARS1, HAX1, HBS1L, HCFC1, HCFC2, HDAC2,
HDAC6, HERC2, HERC3, HEXIM1, HIBCH, HILPDA, HLA-DOA, HLA-F, HLA-G, HMG20A, HMGB1, HMMR, HNRNPA1, HNRNPA2B1, HNRNPDL, HNRNPK, HNRNPUL1, HSBP1, HSD17B10, HSD17B12, HSF1, HSF2, HSPA14, HSPA8, HSPA9,
HSPBP1, HSPE1, HUS1, ICAM1, ID3, IDE, IDH3B, IDH3G, IER2, IER5, IFI30, IFNAR1, IFNGR1, IFT27, IGF2R, IGFBP1, IGHMBP2, IKZF5, ILK, IMPA1, ING1, ING2, INO80C, INTS6, IPO8,
IRAG2, IRF3, IRF8, ITGB3BP, ITGB5, IVNS1ABP, JARID2, JMY, JPT1, JUN, KANSL1, KAT2B, KAT8, KCNN3, KCTD3, KDM5A, KDM5C, KEAP1, KIF11, KIF15, KIF20A, KIF20B, KIF22, KIF5B, KMT2A,
KPNA3, LAGE3, LAMTOR5, LANCL1, LAPTM4A, LAPTM5, LAS1L, LATS1, LDHA, LIG3, LIN7C, LIPA, LIPT1, LLGL1, LMAN1, LNPEP, LPXN, LRCH4, LRPAP1, LSM1, LSM3, LSP1, LSR, LTB, LUC7L,
LY86, LZTFL1, LZTR1, M6PR, MAD2L1, MADD, MAEA, MAGEF1, MANF, MAP2K7, MAP3K4, MAP3K7, MAP4K5, MAPK7, MAPRE2, MARK3, MARS1, MAT2A, MAT2B, MAX, MBD4, MBNL1, MBNL2, MCCC1, MCCC2,
MCL1, MCM5, MCRS1, MDH1, MDM2, MDM4, MED1, MED10, MED11, MED12, MED13, MED13L, MED14, MED15, MED16, MED17, MED18, MED19, MED20, MED21, MED23, MED25, MED26, MED27, MED28,
MED29, MED31, MED4, MED6, MED7, MED8, MED9, MEN1, METAP2, METTL1, METTL13, MFAP1, MGA, MGAT2, MICU1, MIF, MKLN1, MKNK1, MKRN1, MLH1, MMP15, MMP16, MMP8, MMS19, MOCS3,
MPC2, MPDU1, MPV17, MR1, MRPL40, MRPS12, MRPS35, MRS2, MRTO4, MSC, MSH2, MSX1, MT3, MTF2, MTHFD1, MTHFS, MTOR, MTRF1, MTTP, MYBBP1A, MYC, MYCBP, MYD88, MYOM2, NAA38,
NAE1, NAGK, NAGPA, NAP1L1, NAP1L4, NBR1, NCAPG, NCBP1, NCBP2, NDC80, NDUFA1, NDUFA12, NDUFA2, NDUFA6, NDUFA8, NDUFB3, NDUFB4, NDUFB5, NDUFB6, NDUFB8, NDUFC1, NDUFS1, NDUFS3, NDUFS4, NDUFS6,
NDUFV2, NEK4, NFAT5, NFKBIA, NFS1, NFYC, NGB, NKTR, NME1, NOL7, NONO, NOP56, NPAT, NPM1, NPRL2, NPRL3, NR4A1, NRBP1, NRDC, NUBP1, NUCB2, NUCLEOLIN, NUDT6, NUP153, NUP50,
NUP54, NUP62, NUP88, NXT1, OAS2, OAZ1, OCIAD1, ODF2, OGA, ORC1, ORC5, ORMDL1, OSGEP, OSMR, P3H1, PA2G4, PAFAH1B2, PAFAH2, PAK4, PALS2, PAPSS2, PARG, PARP2, PARP3, PARP4,
PAX3, PAX6, PCCA, PCF11, PCLAF, PCM1, PCMT1, PCNA, PCNP, PCYT1A, PDE4B, PDE6D, PDGFD, PDHA1, PDHX, PDK3, PDK4, PDLIM2, PDSS1, PELO, PELP1, PEX11B, PEX16, PEX3, PEX6,
PFDN6, PFN1, PGRMC1, PHB1, PHB2, PHF20, PHF8, PHKB, PHKG2, PIAS1, PICK1, PIGF, PIGT, PIM2, PIN1, PKIA, PKM, PKN2, PLA2G6, PLOD3, PLPP3, PMM2, PMPCB, PMVK, PNO1,
POLA2, POLD4, POLE4, POLH, POLR1B, POLR1C, POLR1H, POLR2A, POLR2B, POLR2C, POLR2D, POLR2E, POLR2F, POLR2G, POLR2H, POLR2I, POLR2J, POLR2K, POLR2L, POLR3A, POLR3G, POLR3K, POP4, POU2F1, POU4F2,
PPA1, PPIA, PPIE, PPM1G, PPME1, PPP1CB, PPP1R10, PPP1R12A, PPP1R2, PPP1R3D, PPP2CA, PPP2R1A, PPP2R1B, PPP2R5D, PPP3CA, PPP5C, PPP6C, PPT1, PRCP, PRDX5, PRIM2, PRKAB1, PRKAB2, PRKD3, PRKDC,
PRKRA, PRMT2, PRMT5, PRPF18, PRPF31, PRPF4, PRPSAP1, PRR11, PRR3, PSAT1, PSMA1, PSMA3, PSMA5, PSMB1, PSMB10, PSMB5, PSMB7, PSMB8, PSMB9, PSMC4, PSMC5, PSMD11, PSMD14, PSMD3, PSMD4,
PSMD5, PSMD7, PSMD8, PSMD9, PSME3, PSMF1, PSMG1, PSMG2, PTBP2, PTDSS1, PTGES3, PTH2R, PTP4A1, PTPA, PTPN1, PTPN11, PTPN4, PTPRCAP, PTPRF, PTS, PTTG1, PUDP, PWP1, PYCR2, RAB10,
RAB11A, RAB18, RAB1A, RAB3A, RAB3GAP2, RAB5IF, RAB8A, RAB8B, RABAC1, RABEP1, RABEPK, RABGEF1, RABIF, RAC2, RACK1, RAD50, RAD51AP1, RAD54L, RANBP2, RANBP3, RAPGEF6, RARS1, RASGRP2, RB1, RB1CC1,
RBBP5, RBBP8, RBL1, RBL2, RBM10, RBM39, RBM4, RBM7, RECQL, REL, RELA, RFC3, RFX5, RGS16, RHEB, RIDA, RIGI, RIPK2, RNASEH2A, RNF2, RNF7, RNPS1, RPL10, RPL11, RPL13,
RPL15, RPL17, RPL18, RPL19, RPL24, RPL27, RPL27A, RPL28, RPL31, RPL32, RPL36, RPL36A, RPL37, RPL37A, RPL6, RPL8, RPLP1, RPS13, RPS15, RPS16, RPS2, RPS20, RPS21, RPS25, RPS26,
RPS27A, RPS27L, RPS29, RPS3, RPS5, RPS6, RPS6KA5, RPS6KB1, RRAGA, RRAGB, RRP9, RSL24D1, RSU1, RTCA, RTN3, RUVBL1, RUVBL2, RXRB, RXRG, SAE1, SAP18, SAP30, SAP30BP, SAT1, SAV1,
SCAMP3, SCAND1, SCD, SCEL, SCLY, SCML2, SCO1, SDF2, SDF2L1, SDHD, SEC23B, SEC31A, SEC61B, SEC62, SEM1, SENP3, SERP1, SERPINB8, SERPINI1, SERTAD1, SERTAD3, SESN1, SF3B4, SFPQ, SFSWAP,
SGCA, SH2D3C, SH3BGRL, SHPK, SIGMAR1, SIN3A, SINHCAF, SKIC2, SLAMF7, SLC12A2, SLC17A3, SLC1A2, SLC1A5, SLC25A11, SLC25A3, SLC25A40, SLC2A1, SLC2A6, SLC31A1, SLC35E3, SLC38A1, SLC39A6, SLC39A7, SLC39A8, SLC43A1,
SLC5A6, SMARCA2, SMARCA4, SMARCB1, SMARCC1, SMARCC2, SMARCD1, SMARCE1, SMC2, SMC4, SNAPC1, SNAPC3, SNRNP40, SNRNP70, SNRPA, SNRPB2, SNRPD3, SNX1, SNX3, SNX5, SNX6, SOD1, SP4, SPAG5, SPAG7,
SPIB, SPTLC2, SQSTM1, SRD5A1, SREBF2, SRI, SRP19, SRP54, SRP68, SRPRA, SRR, SRRM1, SRRM2, SRSF1, SRSF11, SRSF2, SRSF5, SRSF7, SSB, SSR3, ST8SIA4, STAM, STAT2, STK17B, STOM,
STOML2, STRAP, STRN, STT3A, STX16, STX8, STXBP2, STYXL1, SUB1, SUCLA2, SUCLG1, SUFU, SUGT1, SUPT16H, SUPT3H, SUPT5H, SURF2, SUV39H1, SYK, SYMPK, SYNJ1, SYPL1, TAF10, TAF11, TAF12,
TAF13, TAF15, TAF1B, TAF2, TAF3, TAF4, TAF4B, TAF5, TAF6, TAF7, TAF7L, TAF8, TAF9, TAF9B, TAGLN2, TAX1BP3, TBCE, TBP, TBPL1, TCF12, TCF19, TDG, TESK2, TEX10, TFRC,
TGOLN2, THOC1, THRAP3, TIMM10, TIMM10B, TIMM17A, TIMM22, TIMM44, TIMM8B, TIMM9, TK1, TLE3, TM9SF2, TMED1, TMED10, TMEM11, TMF1, TMSB4X, TNFRSF14, TNFSF10, TNFSF8, TNPO1, TOMM22, TOMM7, TOP2A,
TOPBP1, TOR3A, TOX4, TP53, TP53RK, TPD52L2, TPP2, TPR, TRA2A, TRAM1, TRDMT1, TRIB1, TRIM23, TRIM24, TRIM25, TRIM33, TRIM44, TRIP4, TRMT11, TRMT13, TRMT6, TROAP, TRRAP, TSC2, TSC22D1,
TSEN34, TSG101, TSHB, TSN, TTC4, TTK, TUBB, TUBG1, TUFT1, TULP3, TUSC2, TXNRD1, TYK2, TYMS, U2AF1, UBA2, UBAC1, UBC, UBE2D3, UBE2G2, UBE2I, UBE2N, UBE4A, UBL5, UBQLN1,
UBTF, UBXN1, UBXN8, UCHL1, UFM1, UHRF2, ULBP1, UMPS, UQCR10, UQCRB, UQCRC2, UQCRQ, USO1, USP1, USP11, USP4, USPL1, UTF1, UTP14A, UXT, VAMP1, VAMP4, VASP, VCP, VDAC2,
VDAC3, VIM, VPS29, VPS41, VPS4B, VPS52, VRK2, WASL, WBP11, WDR11, WDR37, WDR4, WDR46, WDR5, XBP1, XK, XPA, XRCC5, XRCC6, YBX3, YEATS4, YIF1A, YME1L1, YWHAH, ZBED5,
ZBTB17, ZBTB48, ZDHHC3, ZFAND5, ZFP36L1, ZFP37, ZFPL1, ZKSCAN5, ZKSCAN8, ZMPSTE24, ZMYM3, ZNF134, ZNF136, ZNF142, ZNF174, ZNF189, ZNF195, ZNF207, ZNF225, ZNF230, ZNF235, ZNF263, ZNF267, ZNF304, ZNF346,
ZNF35, ZNF410, ZNF44, ZNF544, ZNF593, ZNF76, ZNF85, ZNHIT1, ZNRD2, ZRANB2

Gene list: TAF1
TAF1 RNA polymerase II, TATA box binding protein (TBP)-associated factor, 250kDa. Initiation of transcription by RNA polymerase II requires the activities of more than 70 polypeptides. The protein that coordinates these activities is the basal transcription factor TFIID, which binds to the core promoter to position the polymerase properly, serves as the scaffold for assembly of the remainder of the transcription complex, and acts as a channel for regulatory signals. TFIID is composed of the TATA-binding protein (TBP) and a group of evolutionarily conserved proteins known as TBP-associated factors or TAFs. TAFs may participate in basal transcription, serve as coactivators, function in promoter recognition or modify general transcription factors (GTFs) to facilitate complex assembly and transcription initiation. This gene encodes the largest subunit of TFIID. This subunit binds to core promoter sequences encompassing the transcription start site. It also binds to activators and other transcriptional regulators, and these interactions affect the rate of transcription initiation. This subunit contains two independent protein kinase domains at the N- and C-terminals, but also possesses acetyltransferase activity and can act as a ubiquitin-activating/conjugating enzyme. Mutations in this gene result in Dystonia 3, torsion, X-linked, a dystonia-parkinsonism disorder. Alternative splicing of this gene results in multiple transcript variants. This gene is part of a complex transcription unit (TAF1/DYT3), wherein some transcript variants share exons with TAF1 as well as additional downstream DYT3 exons. [provided by RefSeq, Oct 2013] (NCBI Entrez Gene Database, 6872)
Link: http://www.ncbi.nlm.nih.gov/gene/6872
